Organism: Homo sapiens
Source: Harmonizome dataset GO Biological Process Annotations 2023
Set type: biological process
Association: gene-biological process associations from curated gene annotations
Measurement: association by literature curation

Genes (48):
GRB7, FOXO1, PIK3R2, AP3S1, AKT2, IGF1R, PIK3R3, INS, GPLD1, FOXO4, RHOQ, AKT1, RARRES2, GRB14, C2CD5, PIK3R1, PHIP, PDK2, SLC39A14, SH2B2, PIK3C2A, IRS2, MTCL2, IDE, GRB2,
NAMPT, CAV2, GSK3A, PDK4, IRS4, BAIAP2, GRB10, BCAR3, IGF2, FOXC2, GAB1, PIK3CA, SHC1, PTPN2, APPL1, ZNF106, BCAR1, STXBP4, SORBS1, GSK3B, FER, IRS1, INSR

Gene set: insulin receptor signaling pathway
The series of molecular signals generated as a consequence of the insulin receptor binding to insulin. (Gene Ontology, GO_0008286)
Link: http://amigo.geneontology.org/amigo/term/GO_0008286
